Organism: Rattus norvegicus
Source: Gene Ontology annotations
Aspect: molecular function
Evidence codes: IBA biological aspect of ancestor; IEA electronic annotation; ISO sequence orthology

Genes annotated directly (3):
- Snrpb (small nuclear ribonucleoprotein polypeptides B and B1): enables, IEA; ISO
- Lsm10 (LSM10, U7 small nuclear RNA associated): enables, IBA; ISO
- Snrpd3 (small nuclear ribonucleoprotein D3 polypeptide): enables, ISO

GO term: histone pre-mRNA DCP binding
Binding to the downstream cleavage product (DCP) generated by histone pre-mRNA 3'-end processing.
Identifier: GO:0071208
Parent terms: is a RNA binding
